microRNA: gga-miR-29c-3p
Species: Gallus gallus
Database: miRDB v6.0
Method: targets predicted by MirTarget, scored from 50 to 100; a score above 80 is most likely real

Predicted targets, score 80 to 90 (124):
TADA2B SLC25A15 GPCPD1 CAMK1D MLF1 IP6K2 HBP1 CHIC2 SCHIP1 KDM4B YBX3 TMEM201 USP22 USP6NL EML6 MCOLN2 NQO2 BCO1 CCNL2 NAPB DIO2 SGMS2 PLPPR5 MBTD1 APCDD1L
ANKRD13B OSBPL6 PRDM11 KDELR3 B3GNT5 SMURF2 DPY19L1 MAP4K4 ORMDL2 AP1G1 MOSPD2 CPSF7 ADAMTS12 TAF5 KDM4A STX11 CEP85 ADAMTS18 CMTR2 STAG2 PLEKHG1 TDG SH3PXD2A FRMD4A PRPSAP1
PRSS23 KDM5B CPEB3 MFAP3 MARK3 KIF26A RAB12 PLEKHF2 SNX19 HMGN2P46 PIK3R1 ARL8B HECW1 ELF2 PITPNM2 ATP1B1 SHROOM2 DPF2 JARID2 DCUN1D3 DPP8 CDK6 TRA2B BLMH SGK1
RUMY1 SESTD1 MFSD1 LCOR FEM1B DSCR3 MXD1 ZNF654 TROVE2 CASP3 PXYLP1 CSPG4B ODF2 MYCN TCEANC2 NCKAP5 MBTPS2 SCML4 FIGN PPP4R3B ADAM12 FBN3 JMY CEP97 CCDC85A
PAG1 CD83 GOSR2 FAM168B UNKL USP34 MAPRE2 TMEM169 KDSR MAST4 FBXW7 NATD1 NANP KIAA1549L COMMD2 ZBTB10 ABCG1 HEY2 ZC4H2 CCDC177 KLF4 USP42 MYO1B RGS9BP

Predicted targets, score 90 to 100 (115):
SLX4, ATAD2B, E2F7, COL4A5, FBN2, COL6A2, CBX6, ZFP36L1, BMT2, UBE2H, DOT1L, PRSS35, GPATCH2, VPS37B, MYBL2, TRAF3, MPZL1, KNDC1, PHF10, DAB2, CCNYL1, COL1A2, PHC1, WDHD1, MYNN,
COL4A1, CRYBA1, TRIB2, PXDN, AMMECR1L, COL9A1, CNR1, AKR1D1, ADAMTS17, RNF19A, WFDC1, WNT9B, NAV3, NPAS3, LOXL2, NEXMIF, ANKRD13C, EPC1, KIF26B, RAB30, IREB2, GID8, MAPRE1, PPM1E, MYO16,
ADAMTS9, ADAMTS6, PDIK1L, UBE2V1, PCGF3, COL4A2, KIAA1549, PSMD13, COL3A1, XKR7, RAP1GDS1, COL7A1, MIEF1, TUBB2B, PARG, TFAP2C, NUFIP2, TLL1, COL5A1, TNFAIP3, PMP22, EML4, NAV2, NUDT4, RLF,
ELN, XKR6, BRWD3, ENTPD1, DDX3X, COL15A1, COL5A2, WASHC4, PLP1, SLCO5A1, ERLIN1, EML5, HACD1, ASXL3, COL8A1, COL2A1, COL4A6, ADAMTS7, DLG2, TET2, KCTD5, REV3L, YTHDF1, SPPL2C, SMTNL2,
HMCN1, MAP6, FBLN2, COL6A1, COL6A3, FSTL1, PPP1R13B, FBN1, C1QTNF6, ADAMTS15, LIN54, CLK2, COL11A1, SERPINH1, FREM1

Transcript models since retired from RefSeq, score 80 or more (86):
- XM_001234658
- XM_004935577
- XM_004936544
- XM_004938345
- XM_004941321
- XM_004943520
- XM_004945280
- XM_004945282
- XM_015276045
- XM_015276224
- XM_015276699
- XM_015276702
- XM_015277475
- XM_015277823
- XM_015277824
- XM_015277857
- XM_015278701
- XM_015278708
- XM_015278735
- XM_015279206
- XM_015279318
- XM_015279386
- XM_015279387
- XM_015279699
- XM_015280412
- XM_015280483
- XM_015280485
- XM_015280725
- XM_015280966
- XM_015280967
- XM_015281617
- XM_015281619
- XM_015281620
- XM_015281621
- XM_015281779
- XM_015281895
- XM_015282969
- XM_015283174
- XM_015283381
- XM_015283382
- XM_015283984
- XM_015283993
- XM_015284635
- XM_015284687
- XM_015284688
- XM_015284689
- XM_015284690
- XM_015287841
- XM_015288288
- XM_015289144
- XM_015289151
- XM_015289202
- XM_015289203
- XM_015289564
- XM_015289934
- XM_015289935
- XM_015292263
- XM_015292264
- XM_015292274
- XM_015292470
- XM_015293331
- XM_015293374
- XM_015293375
- XM_015293376
- XM_015293377
- XM_015293378
- XM_015293534
- XM_015294519
- XM_015294520
- XM_015294629
- XM_015294631
- XM_015294823
- XM_015295360
- XM_015295361
- XM_015295365
- XM_015295366
- XM_015295367
- XM_015295686
- XM_015295688
- XM_015296211
- XM_015298698
- XM_015298701
- XM_015299865
- XM_415932
- XM_418870
- XM_425086
